Organism: Danio rerio
Source: FishEnrichr library GO Biological Process GeneRIF
Set type: genes linked to the term through PubMed papers that mention both

Genes (12):
dnmt1, ddx39ab, hsf4, cryaa, gdf6a, fgf19, itga5, uhrf1, ptk2ab, hsp70.3, tp53, fn1a

Gene set: lens fiber cell differentiation (GO:0070306)
